PMC9508118-42003 2022 3857 MOESM6 ESM.xlsx-h-Classification Of Camel SON Basal Genes - Transporters SON
Homo sapiens, Enrichr library Rummagene transcription factors

Study: PMC9508118
Set type: gene sets mined from supplementary tables of open-access papers
Resource: https://rummagene.com/

Genes (524):
ABCA1 ABCA12 ABCA13 ABCA2 ABCA3 ABCA4 ABCA5 ABCA6 ABCA7 ABCA8 ABCA9 ABCB1 ABCB10 ABCB11 ABCB4 ABCB5 ABCB6 ABCB7 ABCB8 ABCB9 ABCC1 ABCC10 ABCC12 ABCC2 ABCC3
ABCC4 ABCC5 ABCC6 ABCC8 ABCC9 ABCD1 ABCD2 ABCD3 ABCG1 ABCG2 ABCG4 ABCG5 ABCG8 ANKH ATP10B ATP10D ATP11A ATP11B ATP11C ATP12A ATP13A1 ATP13A2 ATP13A3 ATP13A4 ATP13A5
ATP1A1 ATP1A2 ATP1A3 ATP1A4 ATP1B1 ATP1B2 ATP1B3 ATP2A1 ATP2A2 ATP2A3 ATP2B1 ATP2B2 ATP2B3 ATP2B4 ATP2C1 ATP2C2 ATP4A ATP4B ATP5F1A ATP5F1B ATP5F1C ATP5F1D ATP5F1E ATP5F1EP2 ATP5ME
ATP5MF ATP5MG ATP5MGL ATP5PB ATP5PD ATP5PF ATP6V0A1 ATP6V0A2 ATP6V0A4 ATP6V0B ATP6V0C ATP6V0D1 ATP6V0D2 ATP6V0E1 ATP6V0E2 ATP6V1A ATP6V1B1 ATP6V1B2 ATP6V1C1 ATP6V1C2 ATP6V1D ATP6V1E2 ATP6V1F ATP6V1G1 ATP6V1G3
ATP6V1H ATP7A ATP7B ATP8A1 ATP8A2 ATP8B1 ATP8B2 ATP8B3 ATP8B4 ATP9A ATP9B CDC50A CTNS EPB41 FLVCR1 FLVCR2 FXYD1 FXYD2 FXYD3 LETM1 LETM2 LETMD1 MAGT1 MFSD2A MFSD2B
MPC1 MPC2 MPDU1 MTCH1 MTCH2 NIPA1 NIPA2 NIPAL1 NIPAL2 NIPAL3 NPC1 NPC1L1 NPTN PDZD11 RHAG RHBG RHCG SFXN1 SFXN2 SFXN3 SFXN5 SLC10A1 SLC10A2 SLC10A3 SLC10A4
SLC10A5 SLC10A6 SLC10A7 SLC11A1 SLC11A2 SLC12A1 SLC12A2 SLC12A3 SLC12A4 SLC12A5 SLC12A6 SLC12A7 SLC12A8 SLC12A9 SLC13A1 SLC13A2 SLC13A3 SLC13A4 SLC13A5 SLC14A1 SLC14A2 SLC15A1 SLC15A2 SLC15A3 SLC15A4
SLC16A1 SLC16A10 SLC16A11 SLC16A12 SLC16A13 SLC16A14 SLC16A2 SLC16A3 SLC16A4 SLC16A5 SLC16A6 SLC16A7 SLC16A8 SLC16A9 SLC17A1 SLC17A2 SLC17A3 SLC17A4 SLC17A5 SLC17A6 SLC17A7 SLC17A8 SLC17A9 SLC18A1 SLC18A2
SLC18A3 SLC18B1 SLC19A1 SLC19A2 SLC19A3 SLC1A1 SLC1A2 SLC1A3 SLC1A4 SLC1A5 SLC1A6 SLC1A7 SLC20A1 SLC20A2 SLC22A1 SLC22A10 SLC22A13 SLC22A14 SLC22A15 SLC22A16 SLC22A17 SLC22A2 SLC22A23 SLC22A25 SLC22A3
SLC22A6 SLC22A7 SLC22A8 SLC22A9 SLC23A1 SLC23A2 SLC23A3 SLC24A1 SLC24A2 SLC24A3 SLC24A4 SLC24A5 SLC25A1 SLC25A10 SLC25A11 SLC25A12 SLC25A13 SLC25A14 SLC25A15 SLC25A16 SLC25A17 SLC25A19 SLC25A2 SLC25A21 SLC25A22
SLC25A23 SLC25A24 SLC25A25 SLC25A26 SLC25A27 SLC25A28 SLC25A29 SLC25A3 SLC25A30 SLC25A31 SLC25A32 SLC25A33 SLC25A34 SLC25A35 SLC25A36 SLC25A37 SLC25A38 SLC25A39 SLC25A4 SLC25A40 SLC25A41 SLC25A42 SLC25A43 SLC25A44 SLC25A45
SLC25A46 SLC25A47 SLC25A48 SLC25A5 SLC25A51 SLC25A52 SLC25A53 SLC26A1 SLC26A11 SLC26A2 SLC26A3 SLC26A4 SLC26A5 SLC26A6 SLC26A7 SLC26A8 SLC26A9 SLC27A1 SLC27A2 SLC27A3 SLC27A4 SLC27A5 SLC27A6 SLC28A1 SLC28A2
SLC28A3 SLC29A1 SLC29A2 SLC29A3 SLC29A4 SLC2A1 SLC2A10 SLC2A12 SLC2A13 SLC2A2 SLC2A4 SLC2A5 SLC2A6 SLC2A8 SLC2A9 SLC30A1 SLC30A10 SLC30A2 SLC30A3 SLC30A4 SLC30A5 SLC30A6 SLC30A7 SLC30A8 SLC30A9
SLC31A1 SLC31A2 SLC32A1 SLC33A1 SLC34A1 SLC34A2 SLC34A3 SLC35A1 SLC35A2 SLC35A3 SLC35A4 SLC35A5 SLC35B1 SLC35B2 SLC35B3 SLC35B4 SLC35C1 SLC35D1 SLC35D2 SLC35D3 SLC35E1 SLC35E2A SLC35E2B SLC35E3 SLC35E4
SLC35F1 SLC35F2 SLC35F3 SLC35F4 SLC35F5 SLC35F6 SLC35G1 SLC35G2 SLC35G3 SLC35G4 SLC35G5 SLC35G6 SLC35H1 SLC36A1 SLC36A2 SLC36A3 SLC36A4 SLC37A1 SLC37A2 SLC37A3 SLC37A4 SLC38A1 SLC38A10 SLC38A11 SLC38A2
SLC38A3 SLC38A4 SLC38A5 SLC38A6 SLC38A7 SLC38A8 SLC38A9 SLC39A1 SLC39A10 SLC39A11 SLC39A13 SLC39A14 SLC39A2 SLC39A3 SLC39A4 SLC39A5 SLC39A6 SLC39A7 SLC39A8 SLC39A9 SLC3A1 SLC3A2 SLC40A1 SLC41A1 SLC41A2
SLC41A3 SLC43A1 SLC43A2 SLC43A3 SLC44A1 SLC44A2 SLC44A3 SLC44A4 SLC44A5 SLC45A1 SLC45A2 SLC45A3 SLC45A4 SLC46A1 SLC46A2 SLC46A3 SLC47A1 SLC47A2 SLC48A1 SLC49A3 SLC49A4 SLC4A1 SLC4A10 SLC4A11 SLC4A2
SLC4A3 SLC4A4 SLC4A5 SLC4A7 SLC4A8 SLC4A9 SLC50A1 SLC51A SLC51B SLC52A1 SLC52A2 SLC52A3 SLC5A1 SLC5A10 SLC5A11 SLC5A12 SLC5A2 SLC5A5 SLC5A6 SLC5A7 SLC5A8 SLC5A9 SLC60A1 SLC60A2 SLC61A1
SLC66A1 SLC66A2 SLC66A3 SLC67A1 SLC6A1 SLC6A11 SLC6A12 SLC6A13 SLC6A15 SLC6A16 SLC6A17 SLC6A18 SLC6A19 SLC6A2 SLC6A20 SLC6A3 SLC6A4 SLC6A5 SLC6A6 SLC6A7 SLC6A8 SLC6A9 SLC7A1 SLC7A10 SLC7A11
SLC7A14 SLC7A2 SLC7A3 SLC7A4 SLC7A5 SLC7A6 SLC7A7 SLC7A8 SLC7A9 SLC8A1 SLC8A2 SLC8A3 SLC8B1 SLC9A1 SLC9A2 SLC9A3 SLC9A4 SLC9A5 SLC9A6 SLC9A7 SLC9A8 SLC9A9 SLC9B1 SLC9B2 SLC9C1
SLCO1A2 SLCO1B1 SLCO1B3 SLCO1B7 SLCO1C1 SLCO2A1 SLCO2B1 SLCO3A1 SLCO4A1 SLCO4C1 SLCO5A1 SPNS1 SPNS2 SPNS3 SV2A TAP1 TAP2 TCIRG1 TMEM165 TUSC3 UCP1 UCP2 UCP3 XPR1
